Organism: Bos taurus
Source: Gene Ontology annotations
Aspect: biological process
Further genes annotated only to more specific terms: 367
Evidence codes: IEA electronic annotation

Genes annotated directly: involved in, IEA (5):
DEDD, FEM1B, BCL2L2, NR0B1, MKKS

GO term: developmental process involved in reproduction
A developmental process in which a progressive change in the state of some part of an organism, germline or somatic, specifically contributes to its ability to form offspring.
Identifier: GO:0003006
Parent terms: is a reproductive process; is a developmental process
Child terms with annotated genes: antral ovarian follicle growth (4); cumulus cell differentiation (1); ovarian follicle atresia (1); oocyte growth (2); oocyte maturation (11); acrosome assembly (18); Mullerian duct regression (1); maternal placenta development (8); germ cell development (178); spermatogenesis (237); sperm axoneme assembly (23); sperm individualization (2); oocyte construction (6); oocyte axis specification (6); gonadal mesoderm development (1); sex determination (11); sex differentiation (87); oocyte differentiation (23); Leydig cell differentiation (1); genitalia morphogenesis (3); development of animal secondary sexual characteristics (2); development of primary sexual characteristics (76); decidualization (7); sperm capacitation (25); spermatid differentiation (128); reproductive structure development (84); Sertoli cell differentiation (4); Sertoli cell development (1); prostate gland morphogenesis (2); cell differentiation involved in embryonic placenta development (5); prostate gland growth (1); prostate gland epithelium morphogenesis (1); prostate gland stromal morphogenesis (1); uterus morphogenesis (2); paramesonephric duct development (2); sperm flagellum assembly (36)
